Pseudo-Turner syndrome
Homo sapiens, Enrichr library Rare Diseases GeneRIF Gene Lists

Set type: genes associated with a disease
Resource: https://www.ncbi.nlm.nih.gov/gene/about-generif

Genes (60):
MAP2K2, SERPINE1, CDC42, IGF1, VDR, PPP1CB, SHOX, HRAS, KMT2D, RIT1, IFT80, GNAS, GNAI2, FHL1, TAB3, STAT3, PDGFRB, NF1, LZTR1, ACE, FGD1, NRAS, VPS28, SCRIB, SPRED1,
SOS1, ERBIN, A2ML1, RRAS, DISP1, SHOC2, RAF1, KAT6B, FANCB, GH1, RAC1, SOS2, PLAT, BRAF, YWHAQ, KRAS, ADNP, KDM6A, FLT3, EPHA2, FGFR3, SPRED2, LRP2, BLM, DSG1,
MAP2K1, MAPK1, EGFR, MED13L, PTPN1, PTPN11, DYNC2H1, TAB2, MRAS, CBL
